Gene group: Unclassified e3 ubiquitin ligases (E3-U)
Species: Drosophila melanogaster
Database: FlyBase gene groups
Identifier: FBgg0001224
Parent terms: subgroup of E3 ubiquitin ligases (E3)

Members (8):
- CG13994 (uncharacterized protein)
- CG14646 (uncharacterized protein)
- CG3894 (uncharacterized protein)
- CG7326 (uncharacterized protein)
- I-3 (Inhibitor-3)
- Neurl4 (Neuralized E3 ubiquitin protein ligase 4)
- poe (purity of essence)
- Rabex-5 (Rabaptin-5-associated exchange factor for Rab5)
